Organism: Homo sapiens
Source: Human Phenotype Ontology gene annotations

Genes with this phenotype in their diseases (1):
- PRRX1 (paired related homeobox 1): agnathia-otocephaly complex (OMIM:202650)

Phenotype: Aglossia
Absence of the tongue owing to a developmental abnormality.
Identifier: HP:0012730
Synonyms: Absence of tongue; Failure of development of tongue
Parent terms: is a Aplasia/Hypoplasia of the tongue
